ribosomal large subunit biogenesis
Homo sapiens, Harmonizome dataset GO Biological Process Annotations 2023

A cellular process that results in the biosynthesis of constituent macromolecules, assembly, and arrangement of constituent parts of a large ribosomal subunit; includes transport to the sites of protein synthesis. (Gene Ontology, GO_0042273)

Link: http://amigo.geneontology.org/amigo/term/GO_0042273
Set type: biological process
Association: gene-biological process associations from curated gene annotations
Measurement: association by literature curation

Genes (55):
AFG2A AFG2B AIRIM BOP1 BRIX1 CINP EBNA1BP2 EIF6 GTF3A GTPBP4 HEATR3 LAS1L LTO1 MAK16 MALSU1 MDN1 MRPL20 MRTO4 NEDD4 NIP7 NLE1 NOC2L NOP16 NOP2 NOP53
NPM1 NSA2 NVL PAK1IP1 PES1 PPAN RPF2 RPL10 RPL10L RPL11 RPL14 RPL23A RPL26 RPL26L1 RPL35A RPL5 RPL6 RPL7 RPLP0 RPLP0P6 RRP15 RRS1 RSL24D1 SDAD1 SURF6
TMA16 TRAF7 WDR12 WDR74 ZNF622
